Chromosome UScaf1043
Sus scrofa, miEAA, miRBase Chromosomes mature

microRNAs (2):
- ssc-miR-148a-3p
- ssc-miR-148a-5p
